# Pyloric Stenosis, Hypertrophic

Organism: Homo sapiens
Source: Enrichr library DisGeNET
Set type: genes associated with a disease
Resource: https://www.disgenet.org

Genes (13):
- AR (androgen receptor)
- BNIP1 (BCL2 interacting protein 1)
- CREBRF (CREB3 regulatory factor)
- FOXF1 (forkhead box F1)
- IHPS5 (Pyloric stenosis, infantile hypertrophic, 5)
- LDLR (low density lipoprotein receptor)
- LINC01312 (long independently transcribed non-coding RNA 1312)
- LINC02006 (long independently transcribed non-coding RNA 2006)
- NOS1 (nitric oxide synthase 1)
- PCSK7 (proprotein convertase subtilisin/kexin type 7)
- SIK3 (SIK family kinase 3)
- TARID (TCF21 antisense RNA inducing promoter demethylation)
- UGT1A1 (UDP glucuronosyltransferase family 1 member A1)
